protein-arginine omega-N symmetric methyltransferase activity
Aspergillus nidulans FGSC A4, Gene Ontology annotations

Catalysis of the addition of a second methyl group to methylated peptidyl-arginine. Methylation is on the terminal nitrogen (omega nitrogen) residue that is not already methylated, resulting in symmetrical peptidyl-N(omega),N'(omega)-dimethyled arginine residues.

Identifier: GO:0035243
Synonyms: protein arginine omega-N symmetric methylase activity; protein arginine omega-N symmetric methyltransferase activity
Parent terms: is a protein-arginine N-methyltransferase activity
Aspect: molecular function
Evidence codes: IBA biological aspect of ancestor; IEA electronic annotation

Genes annotated directly (2):
- ANIA_10212 (class I SAM-dependent methyltransferase): enables, IBA; IEA
- ANIA_06041 (class I SAM-dependent methyltransferase): enables, IBA; IEA
